GO term: xylogalacturonan beta-1,3-xylosyltransferase activity
Species: Arabidopsis thaliana
Database: Gene Ontology annotations
Description: Catalysis of the reaction: UDP-alpha-D-xylose + a homogalacturonan = UDP + 4 H+ + a xylogalacturonan.
Identifier: GO:0102983
Parent terms: is a pentosyltransferase activity
Aspect: molecular function
Evidence codes: IEA electronic annotation

Genes annotated directly (1):
- XGD1 (xylogalacturonan deficient 1): enables, IEA
